Organism: Homo sapiens
Source: miEAA, GO Annotations indirect mature

microRNAs (1001):
hsa-let-7a-3p, hsa-let-7a-5p, hsa-let-7b-3p, hsa-let-7b-5p, hsa-let-7c-3p, hsa-let-7c-5p, hsa-let-7d-5p, hsa-let-7e-5p, hsa-let-7f-1-3p, hsa-let-7f-2-3p, hsa-let-7f-5p, hsa-let-7g-5p, hsa-let-7i-5p, hsa-miR-1-3p, hsa-miR-1-5p, hsa-miR-100-5p, hsa-miR-101-3p, hsa-miR-103a-2-5p, hsa-miR-103a-3p, hsa-miR-106a-5p, hsa-miR-106b-3p, hsa-miR-106b-5p, hsa-miR-107, hsa-miR-10a-5p, hsa-miR-10b-5p,
hsa-miR-1178-3p, hsa-miR-1180-3p, hsa-miR-1183, hsa-miR-1184, hsa-miR-1185-1-3p, hsa-miR-1185-2-3p, hsa-miR-1185-5p, hsa-miR-1199-5p, hsa-miR-1200, hsa-miR-1203, hsa-miR-1205, hsa-miR-122-5p, hsa-miR-1226-3p, hsa-miR-1226-5p, hsa-miR-1228-3p, hsa-miR-1229-3p, hsa-miR-1229-5p, hsa-miR-122b-5p, hsa-miR-1233-5p, hsa-miR-1236-3p, hsa-miR-1237-3p, hsa-miR-1237-5p, hsa-miR-124-3p, hsa-miR-124-5p, hsa-miR-1244,
hsa-miR-1246, hsa-miR-1248, hsa-miR-1249-5p, hsa-miR-1251-3p, hsa-miR-1251-5p, hsa-miR-1253, hsa-miR-1255a, hsa-miR-1255b-5p, hsa-miR-1257, hsa-miR-125a-5p, hsa-miR-125b-5p, hsa-miR-126-3p, hsa-miR-1260a, hsa-miR-1260b, hsa-miR-1265, hsa-miR-1266-3p, hsa-miR-1266-5p, hsa-miR-1267, hsa-miR-127-5p, hsa-miR-1271-5p, hsa-miR-1273h-3p, hsa-miR-1276, hsa-miR-1277-5p, hsa-miR-1278, hsa-miR-1281,
hsa-miR-1288-5p, hsa-miR-129-1-3p, hsa-miR-129-5p, hsa-miR-1293, hsa-miR-1294, hsa-miR-1296-5p, hsa-miR-1297, hsa-miR-1301-3p, hsa-miR-1303, hsa-miR-1304-3p, hsa-miR-1304-5p, hsa-miR-1305, hsa-miR-130a-3p, hsa-miR-130a-5p, hsa-miR-130b-3p, hsa-miR-130b-5p, hsa-miR-132-3p, hsa-miR-132-5p, hsa-miR-1321, hsa-miR-1323, hsa-miR-1324, hsa-miR-133a-3p, hsa-miR-1343-5p, hsa-miR-135a-5p, hsa-miR-135b-5p,
hsa-miR-136-5p, hsa-miR-137-3p, hsa-miR-138-1-3p, hsa-miR-139-5p, hsa-miR-141-5p, hsa-miR-142-3p, hsa-miR-143-3p, hsa-miR-144-3p, hsa-miR-145-5p, hsa-miR-146a-5p, hsa-miR-1470, hsa-miR-147a, hsa-miR-147b-3p, hsa-miR-148a-3p, hsa-miR-148a-5p, hsa-miR-148b-3p, hsa-miR-148b-5p, hsa-miR-149-3p, hsa-miR-149-5p, hsa-miR-150-5p, hsa-miR-152-3p, hsa-miR-153-3p, hsa-miR-154-3p, hsa-miR-154-5p, hsa-miR-155-3p,
hsa-miR-155-5p, hsa-miR-15a-5p, hsa-miR-15b-5p, hsa-miR-16-5p, hsa-miR-17-3p, hsa-miR-17-5p, hsa-miR-181a-5p, hsa-miR-182-5p, hsa-miR-1825, hsa-miR-1827, hsa-miR-183-3p, hsa-miR-183-5p, hsa-miR-184, hsa-miR-185-5p, hsa-miR-186-3p, hsa-miR-186-5p, hsa-miR-187-3p, hsa-miR-187-5p, hsa-miR-188-3p, hsa-miR-18a-3p, hsa-miR-18a-5p, hsa-miR-18b-5p, hsa-miR-1908-5p, hsa-miR-1909-5p, hsa-miR-190a-3p,
hsa-miR-190a-5p, hsa-miR-1910-3p, hsa-miR-1910-5p, hsa-miR-1914-3p, hsa-miR-1915-3p, hsa-miR-192-5p, hsa-miR-193a-5p, hsa-miR-193b-3p, hsa-miR-193b-5p, hsa-miR-194-3p, hsa-miR-194-5p, hsa-miR-195-5p, hsa-miR-196a-3p, hsa-miR-196a-5p, hsa-miR-196b-5p, hsa-miR-197-5p, hsa-miR-199a-5p, hsa-miR-199b-5p, hsa-miR-19a-3p, hsa-miR-19a-5p, hsa-miR-19b-3p, hsa-miR-200b-3p, hsa-miR-200c-3p, hsa-miR-200c-5p, hsa-miR-202-3p,
hsa-miR-202-5p, hsa-miR-203a-3p, hsa-miR-203a-5p, hsa-miR-203b-3p, hsa-miR-203b-5p, hsa-miR-204-5p, hsa-miR-205-5p, hsa-miR-20a-5p, hsa-miR-20b-5p, hsa-miR-21-5p, hsa-miR-210-3p, hsa-miR-2110, hsa-miR-2115-3p, hsa-miR-2115-5p, hsa-miR-2116-5p, hsa-miR-214-3p, hsa-miR-215-3p, hsa-miR-215-5p, hsa-miR-216b-5p, hsa-miR-218-5p, hsa-miR-219a-1-3p, hsa-miR-219a-2-3p, hsa-miR-219a-5p, hsa-miR-219b-3p, hsa-miR-219b-5p,
hsa-miR-22-3p, hsa-miR-22-5p, hsa-miR-221-3p, hsa-miR-221-5p, hsa-miR-222-3p, hsa-miR-223-3p, hsa-miR-223-5p, hsa-miR-224-5p, hsa-miR-2276-3p, hsa-miR-2276-5p, hsa-miR-2278, hsa-miR-2355-3p, hsa-miR-2355-5p, hsa-miR-23a-3p, hsa-miR-23b-3p, hsa-miR-23c, hsa-miR-24-3p, hsa-miR-2467-5p, hsa-miR-25-3p, hsa-miR-25-5p, hsa-miR-2682-3p, hsa-miR-26a-1-3p, hsa-miR-26a-5p, hsa-miR-26b-5p, hsa-miR-27a-3p,
hsa-miR-27b-3p, hsa-miR-296-3p, hsa-miR-297, hsa-miR-299-3p, hsa-miR-29a-3p, hsa-miR-29a-5p, hsa-miR-29b-3p, hsa-miR-29c-3p, hsa-miR-300, hsa-miR-301a-3p, hsa-miR-301b-3p, hsa-miR-302c-3p, hsa-miR-302c-5p, hsa-miR-302f, hsa-miR-3065-3p, hsa-miR-3065-5p, hsa-miR-30a-3p, hsa-miR-30a-5p, hsa-miR-30b-3p, hsa-miR-30c-5p, hsa-miR-30d-3p, hsa-miR-30e-3p, hsa-miR-30e-5p, hsa-miR-31-5p, hsa-miR-3116,
hsa-miR-3120-3p, hsa-miR-3121-3p, hsa-miR-3123, hsa-miR-3124-3p, hsa-miR-3124-5p, hsa-miR-3125, hsa-miR-3126-5p, hsa-miR-3127-3p, hsa-miR-3127-5p, hsa-miR-3130-3p, hsa-miR-3132, hsa-miR-3133, hsa-miR-3135b, hsa-miR-3136-5p, hsa-miR-3140-3p, hsa-miR-3140-5p, hsa-miR-3143, hsa-miR-3144-5p, hsa-miR-3147, hsa-miR-3148, hsa-miR-3150a-3p, hsa-miR-3150b-3p, hsa-miR-3151-5p, hsa-miR-3153, hsa-miR-3157-5p,
hsa-miR-3158-5p, hsa-miR-3162-3p, hsa-miR-3163, hsa-miR-3164, hsa-miR-3165, hsa-miR-3166, hsa-miR-3173-3p, hsa-miR-3174, hsa-miR-3175, hsa-miR-3176, hsa-miR-3177-5p, hsa-miR-3185, hsa-miR-3187-3p, hsa-miR-3188, hsa-miR-3190-3p, hsa-miR-3191-3p, hsa-miR-3194-3p, hsa-miR-3194-5p, hsa-miR-32-5p, hsa-miR-3200-3p, hsa-miR-320a-3p, hsa-miR-320c, hsa-miR-323a-3p, hsa-miR-323a-5p, hsa-miR-324-3p,
hsa-miR-324-5p, hsa-miR-326, hsa-miR-328-3p, hsa-miR-328-5p, hsa-miR-329-3p, hsa-miR-329-5p, hsa-miR-330-5p, hsa-miR-331-3p, hsa-miR-335-3p, hsa-miR-335-5p, hsa-miR-337-3p, hsa-miR-338-3p, hsa-miR-339-3p, hsa-miR-33a-3p, hsa-miR-33b-3p, hsa-miR-342-3p, hsa-miR-345-3p, hsa-miR-346, hsa-miR-34a-5p, hsa-miR-34b-3p, hsa-miR-34c-3p, hsa-miR-34c-5p, hsa-miR-3529-3p, hsa-miR-3529-5p, hsa-miR-3605-5p,
hsa-miR-3606-3p, hsa-miR-361-3p, hsa-miR-361-5p, hsa-miR-3611, hsa-miR-3613-3p, hsa-miR-3614-3p, hsa-miR-3616-3p, hsa-miR-3616-5p, hsa-miR-3617-5p, hsa-miR-3619-5p, hsa-miR-362-3p, hsa-miR-362-5p, hsa-miR-3622b-5p, hsa-miR-363-5p, hsa-miR-3648, hsa-miR-3652, hsa-miR-3658, hsa-miR-3659, hsa-miR-365a-3p, hsa-miR-365b-3p, hsa-miR-3660, hsa-miR-3662, hsa-miR-3663-3p, hsa-miR-3663-5p, hsa-miR-3664-5p,
hsa-miR-3666, hsa-miR-3667-3p, hsa-miR-367-5p, hsa-miR-3671, hsa-miR-3674, hsa-miR-3677-5p, hsa-miR-3679-3p, hsa-miR-3679-5p, hsa-miR-3685, hsa-miR-3688-3p, hsa-miR-3689d, hsa-miR-369-3p, hsa-miR-3691-5p, hsa-miR-370-3p, hsa-miR-3714, hsa-miR-371a-5p, hsa-miR-374a-3p, hsa-miR-374a-5p, hsa-miR-374b-5p, hsa-miR-375-3p, hsa-miR-376a-3p, hsa-miR-376b-5p, hsa-miR-376c-5p, hsa-miR-377-3p, hsa-miR-378a-3p,
hsa-miR-378a-5p, hsa-miR-379-5p, hsa-miR-381-3p, hsa-miR-383-3p, hsa-miR-383-5p, hsa-miR-3907, hsa-miR-3909, hsa-miR-3910, hsa-miR-3911, hsa-miR-3912-5p, hsa-miR-3916, hsa-miR-3918, hsa-miR-3922-3p, hsa-miR-3922-5p, hsa-miR-3924, hsa-miR-3925-5p, hsa-miR-3934-3p, hsa-miR-3941, hsa-miR-3942-3p, hsa-miR-3943, hsa-miR-3975, hsa-miR-409-3p, hsa-miR-409-5p, hsa-miR-410-3p, hsa-miR-412-3p,
hsa-miR-421, hsa-miR-425-5p, hsa-miR-4255, hsa-miR-4257, hsa-miR-4267, hsa-miR-4268, hsa-miR-4271, hsa-miR-4276, hsa-miR-4282, hsa-miR-4287, hsa-miR-429, hsa-miR-4290, hsa-miR-4294, hsa-miR-4295, hsa-miR-4300, hsa-miR-4307, hsa-miR-4311, hsa-miR-4319, hsa-miR-4324, hsa-miR-4330, hsa-miR-4418, hsa-miR-4424, hsa-miR-4427, hsa-miR-4428, hsa-miR-4430,
hsa-miR-4432, hsa-miR-4433a-3p, hsa-miR-4433b-3p, hsa-miR-4433b-5p, hsa-miR-4435, hsa-miR-4436b-3p, hsa-miR-4437, hsa-miR-4438, hsa-miR-4439, hsa-miR-4441, hsa-miR-4447, hsa-miR-4448, hsa-miR-4451, hsa-miR-4452, hsa-miR-4453, hsa-miR-4458, hsa-miR-4463, hsa-miR-4464, hsa-miR-4465, hsa-miR-4469, hsa-miR-4472, hsa-miR-4476, hsa-miR-448, hsa-miR-4483, hsa-miR-4485-5p,
hsa-miR-4488, hsa-miR-4489, hsa-miR-449a, hsa-miR-449b-5p, hsa-miR-4500, hsa-miR-4510, hsa-miR-4513, hsa-miR-4518, hsa-miR-451b, hsa-miR-452-5p, hsa-miR-4524a-3p, hsa-miR-4526, hsa-miR-4529-5p, hsa-miR-4530, hsa-miR-4534, hsa-miR-4536-5p, hsa-miR-4538, hsa-miR-454-3p, hsa-miR-455-3p, hsa-miR-455-5p, hsa-miR-4632-3p, hsa-miR-4632-5p, hsa-miR-4633-3p, hsa-miR-4635, hsa-miR-4637,
hsa-miR-4639-3p, hsa-miR-4640-3p, hsa-miR-4640-5p, hsa-miR-4643, hsa-miR-4646-3p, hsa-miR-4649-3p, hsa-miR-4650-3p, hsa-miR-4651, hsa-miR-4652-3p, hsa-miR-4652-5p, hsa-miR-4653-3p, hsa-miR-4658, hsa-miR-4659a-3p, hsa-miR-4659b-3p, hsa-miR-4662a-5p, hsa-miR-4666a-3p, hsa-miR-4666b, hsa-miR-4667-3p, hsa-miR-4667-5p, hsa-miR-4668-5p, hsa-miR-4669, hsa-miR-4670-3p, hsa-miR-4672, hsa-miR-4676-3p, hsa-miR-4677-3p,
hsa-miR-4677-5p, hsa-miR-4679, hsa-miR-4680-3p, hsa-miR-4680-5p, hsa-miR-4684-3p, hsa-miR-4685-3p, hsa-miR-4685-5p, hsa-miR-4687-5p, hsa-miR-4691-3p, hsa-miR-4693-3p, hsa-miR-4695-3p, hsa-miR-4695-5p, hsa-miR-4696, hsa-miR-4697-5p, hsa-miR-4700-3p, hsa-miR-4700-5p, hsa-miR-4701-5p, hsa-miR-4703-3p, hsa-miR-4706, hsa-miR-4708-3p, hsa-miR-4709-3p, hsa-miR-4712-5p, hsa-miR-4716-3p, hsa-miR-4722-5p, hsa-miR-4724-5p,
hsa-miR-4725-3p, hsa-miR-4725-5p, hsa-miR-4726-3p, hsa-miR-4726-5p, hsa-miR-4728-5p, hsa-miR-4729, hsa-miR-4731-5p, hsa-miR-4732-5p, hsa-miR-4733-3p, hsa-miR-4733-5p, hsa-miR-4735-3p, hsa-miR-4736, hsa-miR-4739, hsa-miR-4742-5p, hsa-miR-4743-3p, hsa-miR-4748, hsa-miR-4749-5p, hsa-miR-4752, hsa-miR-4753-3p, hsa-miR-4753-5p, hsa-miR-4755-3p, hsa-miR-4756-3p, hsa-miR-4756-5p, hsa-miR-4757-5p, hsa-miR-4758-3p,
hsa-miR-4760-3p, hsa-miR-4762-3p, hsa-miR-4762-5p, hsa-miR-4766-5p, hsa-miR-4768-3p, hsa-miR-4768-5p, hsa-miR-4769-3p, hsa-miR-4770, hsa-miR-4771, hsa-miR-4772-3p, hsa-miR-4772-5p, hsa-miR-4777-5p, hsa-miR-4779, hsa-miR-4784, hsa-miR-4787-5p, hsa-miR-4789-3p, hsa-miR-4789-5p, hsa-miR-4790-3p, hsa-miR-4793-3p, hsa-miR-4795-5p, hsa-miR-4797-5p, hsa-miR-4799-5p, hsa-miR-4803, hsa-miR-483-5p, hsa-miR-484,
hsa-miR-485-5p, hsa-miR-486-3p, hsa-miR-486-5p, hsa-miR-487b-3p, hsa-miR-493-3p, hsa-miR-495-3p, hsa-miR-497-3p, hsa-miR-498-5p, hsa-miR-499a-3p, hsa-miR-499b-3p, hsa-miR-499b-5p, hsa-miR-5000-5p, hsa-miR-5001-3p, hsa-miR-5007-5p, hsa-miR-5008-3p, hsa-miR-5009-3p, hsa-miR-500b-3p, hsa-miR-500b-5p, hsa-miR-501-5p, hsa-miR-5010-3p, hsa-miR-5011-5p, hsa-miR-503-5p, hsa-miR-504-5p, hsa-miR-505-3p, hsa-miR-505-5p,
hsa-miR-506-3p, hsa-miR-5088-3p, hsa-miR-509-3-5p, hsa-miR-509-3p, hsa-miR-509-5p, hsa-miR-5090, hsa-miR-5093, hsa-miR-511-3p, hsa-miR-513a-3p, hsa-miR-513c-3p, hsa-miR-515-3p, hsa-miR-516a-3p, hsa-miR-516b-3p, hsa-miR-517-5p, hsa-miR-5186, hsa-miR-5187-3p, hsa-miR-518d-5p, hsa-miR-518e-3p, hsa-miR-518e-5p, hsa-miR-518f-5p, hsa-miR-5191, hsa-miR-5193, hsa-miR-5194, hsa-miR-5195-3p, hsa-miR-5197-3p,
hsa-miR-519a-5p, hsa-miR-519b-5p, hsa-miR-519c-5p, hsa-miR-519d-3p, hsa-miR-519e-3p, hsa-miR-520c-3p, hsa-miR-520c-5p, hsa-miR-520f-3p, hsa-miR-520f-5p, hsa-miR-520g-3p, hsa-miR-520g-5p, hsa-miR-520h, hsa-miR-522-5p, hsa-miR-523-5p, hsa-miR-526a-5p, hsa-miR-526b-5p, hsa-miR-532-5p, hsa-miR-544a, hsa-miR-544b, hsa-miR-548a-5p, hsa-miR-548ab, hsa-miR-548ac, hsa-miR-548ad-5p, hsa-miR-548ae-3p, hsa-miR-548ae-5p,
hsa-miR-548ag, hsa-miR-548ah-3p, hsa-miR-548ai, hsa-miR-548aj-3p, hsa-miR-548ak, hsa-miR-548am-3p, hsa-miR-548am-5p, hsa-miR-548ap-5p, hsa-miR-548aq-3p, hsa-miR-548aq-5p, hsa-miR-548ar-5p, hsa-miR-548as-5p, hsa-miR-548au-5p, hsa-miR-548av-3p, hsa-miR-548av-5p, hsa-miR-548ay-5p, hsa-miR-548b-5p, hsa-miR-548ba, hsa-miR-548bb-3p, hsa-miR-548bb-5p, hsa-miR-548c-3p, hsa-miR-548c-5p, hsa-miR-548d-3p, hsa-miR-548d-5p, hsa-miR-548h-3p,
hsa-miR-548h-5p, hsa-miR-548i, hsa-miR-548j-3p, hsa-miR-548j-5p, hsa-miR-548k, hsa-miR-548l, hsa-miR-548m, hsa-miR-548n, hsa-miR-548o-5p, hsa-miR-548p, hsa-miR-548s, hsa-miR-548v, hsa-miR-548w, hsa-miR-548x-3p, hsa-miR-548y, hsa-miR-548z, hsa-miR-550a-3p, hsa-miR-552-5p, hsa-miR-5580-5p, hsa-miR-5581-3p, hsa-miR-5582-3p, hsa-miR-5589-5p, hsa-miR-559, hsa-miR-5590-5p, hsa-miR-5591-5p,
hsa-miR-561-3p, hsa-miR-561-5p, hsa-miR-562, hsa-miR-567, hsa-miR-5680, hsa-miR-5681a, hsa-miR-5683, hsa-miR-5688, hsa-miR-5690, hsa-miR-5691, hsa-miR-5692a, hsa-miR-5692b, hsa-miR-5692c, hsa-miR-5694, hsa-miR-5696, hsa-miR-5697, hsa-miR-570-5p, hsa-miR-5700, hsa-miR-5701, hsa-miR-5702, hsa-miR-5708, hsa-miR-571, hsa-miR-572, hsa-miR-573, hsa-miR-574-5p,
hsa-miR-577, hsa-miR-578, hsa-miR-580-3p, hsa-miR-580-5p, hsa-miR-582-5p, hsa-miR-583, hsa-miR-586, hsa-miR-588, hsa-miR-590-3p, hsa-miR-593-5p, hsa-miR-599, hsa-miR-600, hsa-miR-603, hsa-miR-607, hsa-miR-6070, hsa-miR-6073, hsa-miR-6077, hsa-miR-6079, hsa-miR-608, hsa-miR-6081, hsa-miR-6083, hsa-miR-6088, hsa-miR-610, hsa-miR-6127, hsa-miR-6129,
hsa-miR-6130, hsa-miR-6131, hsa-miR-6132, hsa-miR-6133, hsa-miR-6134, hsa-miR-615-3p, hsa-miR-615-5p, hsa-miR-616-5p, hsa-miR-6165, hsa-miR-624-3p, hsa-miR-625-3p, hsa-miR-625-5p, hsa-miR-635, hsa-miR-637, hsa-miR-641, hsa-miR-642a-5p, hsa-miR-644a, hsa-miR-646, hsa-miR-6499-3p, hsa-miR-6500-5p, hsa-miR-6501-3p, hsa-miR-6504-3p, hsa-miR-6507-5p, hsa-miR-651-3p, hsa-miR-6510-5p,
hsa-miR-6511a-5p, hsa-miR-6516-5p, hsa-miR-652-3p, hsa-miR-656-3p, hsa-miR-658, hsa-miR-661, hsa-miR-663a, hsa-miR-664b-5p, hsa-miR-665, hsa-miR-671-5p, hsa-miR-6715a-3p, hsa-miR-6716-5p, hsa-miR-6718-5p, hsa-miR-6719-3p, hsa-miR-6726-5p, hsa-miR-6728-3p, hsa-miR-6730-3p, hsa-miR-6731-5p, hsa-miR-6732-5p, hsa-miR-6733-5p, hsa-miR-6734-3p, hsa-miR-6734-5p, hsa-miR-6735-5p, hsa-miR-6736-3p, hsa-miR-6737-3p,
hsa-miR-6738-3p, hsa-miR-6738-5p, hsa-miR-6739-5p, hsa-miR-6742-5p, hsa-miR-6744-3p, hsa-miR-6744-5p, hsa-miR-6745, hsa-miR-6746-5p, hsa-miR-6748-5p, hsa-miR-6749-3p, hsa-miR-6751-3p, hsa-miR-6752-5p, hsa-miR-6753-5p, hsa-miR-6754-3p, hsa-miR-6755-3p, hsa-miR-6756-3p, hsa-miR-6756-5p, hsa-miR-6758-3p, hsa-miR-6759-5p, hsa-miR-676-3p, hsa-miR-676-5p, hsa-miR-6762-5p, hsa-miR-6763-5p, hsa-miR-6764-5p, hsa-miR-6765-5p,
hsa-miR-6766-5p, hsa-miR-6768-5p, hsa-miR-6769a-5p, hsa-miR-6769b-5p, hsa-miR-6770-5p, hsa-miR-6772-3p, hsa-miR-6774-5p, hsa-miR-6775-5p, hsa-miR-6778-3p, hsa-miR-6778-5p, hsa-miR-6780a-3p, hsa-miR-6780b-5p, hsa-miR-6781-3p, hsa-miR-6783-5p, hsa-miR-6785-3p, hsa-miR-6785-5p, hsa-miR-6787-3p, hsa-miR-6787-5p, hsa-miR-6790-5p, hsa-miR-6791-3p, hsa-miR-6793-3p, hsa-miR-6793-5p, hsa-miR-6794-3p, hsa-miR-6794-5p, hsa-miR-6795-3p,
hsa-miR-6796-5p, hsa-miR-6797-5p, hsa-miR-6798-3p, hsa-miR-6798-5p, hsa-miR-6800-5p, hsa-miR-6802-3p, hsa-miR-6802-5p, hsa-miR-6804-3p, hsa-miR-6805-3p, hsa-miR-6807-5p, hsa-miR-6808-5p, hsa-miR-6809-3p, hsa-miR-6809-5p, hsa-miR-6810-5p, hsa-miR-6814-5p, hsa-miR-6815-5p, hsa-miR-6817-3p, hsa-miR-6817-5p, hsa-miR-6818-5p, hsa-miR-6820-3p, hsa-miR-6822-3p, hsa-miR-6824-5p, hsa-miR-6825-5p, hsa-miR-6826-3p, hsa-miR-6826-5p,
hsa-miR-6828-5p, hsa-miR-6829-3p, hsa-miR-6830-5p, hsa-miR-6832-5p, hsa-miR-6833-3p, hsa-miR-6834-5p, hsa-miR-6835-5p, hsa-miR-6836-3p, hsa-miR-6836-5p, hsa-miR-6837-3p, hsa-miR-6837-5p, hsa-miR-6840-3p, hsa-miR-6842-5p, hsa-miR-6845-3p, hsa-miR-6845-5p, hsa-miR-6846-5p, hsa-miR-6847-3p, hsa-miR-6847-5p, hsa-miR-6848-5p, hsa-miR-6849-3p, hsa-miR-6851-5p, hsa-miR-6852-3p, hsa-miR-6854-5p, hsa-miR-6855-3p, hsa-miR-6857-3p,
hsa-miR-6858-3p, hsa-miR-6859-5p, hsa-miR-6865-5p, hsa-miR-6866-5p, hsa-miR-6867-3p, hsa-miR-6867-5p, hsa-miR-6868-3p, hsa-miR-6872-3p, hsa-miR-6873-3p, hsa-miR-6873-5p, hsa-miR-6874-3p, hsa-miR-6875-3p, hsa-miR-6875-5p, hsa-miR-6876-5p, hsa-miR-6878-3p, hsa-miR-6879-3p, hsa-miR-6879-5p, hsa-miR-6880-5p, hsa-miR-6881-3p, hsa-miR-6881-5p, hsa-miR-6882-3p, hsa-miR-6883-5p, hsa-miR-6884-5p, hsa-miR-6885-5p, hsa-miR-6887-3p,
hsa-miR-6888-5p, hsa-miR-6889-3p, hsa-miR-6890-3p, hsa-miR-6891-5p, hsa-miR-6892-3p, hsa-miR-6893-3p, hsa-miR-6893-5p, hsa-miR-6895-3p, hsa-miR-6895-5p, hsa-miR-7-1-3p, hsa-miR-7-2-3p, hsa-miR-7-5p, hsa-miR-708-5p, hsa-miR-7106-5p, hsa-miR-711, hsa-miR-7110-3p, hsa-miR-7110-5p, hsa-miR-7111-3p, hsa-miR-7113-3p, hsa-miR-7113-5p, hsa-miR-7151-3p, hsa-miR-7151-5p, hsa-miR-7155-5p, hsa-miR-7157-3p, hsa-miR-7158-3p,
hsa-miR-7162-5p, hsa-miR-744-5p, hsa-miR-758-3p, hsa-miR-760, hsa-miR-761, hsa-miR-765, hsa-miR-766-3p, hsa-miR-769-3p, hsa-miR-769-5p, hsa-miR-770-5p, hsa-miR-7706, hsa-miR-7843-5p, hsa-miR-7852-3p, hsa-miR-7977, hsa-miR-802, hsa-miR-8054, hsa-miR-8056, hsa-miR-8060, hsa-miR-8063, hsa-miR-8064, hsa-miR-8065, hsa-miR-8068, hsa-miR-8076, hsa-miR-8085, hsa-miR-8087,
hsa-miR-8089, hsa-miR-8485, hsa-miR-873-5p, hsa-miR-876-3p, hsa-miR-877-3p, hsa-miR-877-5p, hsa-miR-889-3p, hsa-miR-892c-3p, hsa-miR-9-3p, hsa-miR-9-5p, hsa-miR-920, hsa-miR-921, hsa-miR-92a-2-5p, hsa-miR-92a-3p, hsa-miR-92b-3p, hsa-miR-93-5p, hsa-miR-935, hsa-miR-939-5p, hsa-miR-940, hsa-miR-941, hsa-miR-942-5p, hsa-miR-9500, hsa-miR-96-5p, hsa-miR-98-3p, hsa-miR-98-5p,
hsa-miR-99b-3p

microRNA set: positive regulation of protein catabolic process (GO:0045732)
